Organism: Homo sapiens
Source: Enrichr library Rare Diseases GeneRIF ARCHS4 Predictions
Set type: genes associated with a disease
Resource: https://www.ncbi.nlm.nih.gov/gene/about-generif

Genes (200):
A1CF AADAC ABCB4 ABCC6 ABCG8 ACE2 ACOT12 ACOX2 ACSL5 ACSM2A ACSM2B ACSM5 ACY1 ADH1A ADH1C ADH4 ADH6 AFM AGXT AGXT2 AKR1C4 AKR7A3 ALB ALDOB AMN
ANG ANGPTL3 ANPEP APCS APOA5 APOC1 APOC2 APOC3 APOC4-APOC2 APOH ARG1 ASL BAAT BHMT BHMT2 C1orf115 C1S C2 C3P1 C4BPA C6 C8A C8B CCL15-CCL14 CDHR2
CDHR5 CES1 CES2 CFB CFHR1 CFHR2 CFHR3 CFHR5 CGN CLRN3 CPB2 CPO CREB3L3 CYB5A CYP2A6 CYP2B6 CYP2C18 CYP2C8 CYP2C9 CYP2E1 CYP2J2 CYP4A11 CYP4A22 CYP4F12 CYP4F2
CYP8B1 DGAT1 DPEP1 DPYS EHHADH ENPEP ENTPD5 ENTPD8 EPHX1 F11 F12 F13B F2 F7 F9 FBP1 FETUB FGB FMO3 FMO5 FTCD G6PC1 GBA3 GBP7 GJB1
GLYAT GLYATL1 GLYCTK GUCA2A GYS2 HABP2 HAO1 HAO2 HGD HNF4A HP HPD HPN HPR HPX HRG HSD17B6 INHBC ITIH1 ITIH4 KHK KNG1 MASP2 MAT1A MBL2
MEP1A MOGAT2 MST1 MTARC2 MTND4P20 MTTP MYO1A NAT2 NR1H4 NR1I2 ORM1 ORM2 OSGIN1 OTC PAH PBLD PCK1 PCK2 PGLYRP2 PLA2G12B PLG PLGLB2 PON1 POR PRAP1
PROC PRR15L RBP5 REEP6 RP11-400G3.5 RP4-608O15.3 SAA4 SDS SEC16B SELENOP SERPINA1 SERPINA4 SERPINC1 SHMT1 SI SLC10A1 SLC10A2 SLC13A2 SLC17A4 SLC22A1 SLC22A7 SLC23A1 SLC25A47 SLC27A2 SLC28A1
SLC2A2 SLC38A3 SLC39A5 SLC46A3 SLC5A1 SLC5A9 SLC6A19 SLC7A9 SLCO1B1 TAT TDO2 TMEM176A TMEM82 TMPRSS6 TST UGT1A3 UGT1A4 UGT2A3 UGT2B15 UGT2B4 UGT2B7 UROC1 VNN1 VTN XPNPEP2

Set: Balkan endemic nephropathy
